Organism: Escherichia coli K-12
Source: Gene Ontology annotations
Aspect: biological process
Evidence codes: IBA biological aspect of ancestor; IDA direct assay; IEA electronic annotation; IMP mutant phenotype

Genes annotated directly (5):
- ugpB (sn-glycerol 3-phosphate ABC transporter periplasmic binding protein): acts upstream of or within, IDA PMID:23013274; IMP PMID:7042685 | involved in, IDA PMID:23013274; IBA
- glpT (sn-glycerol 3-phosphate:phosphate antiporter): acts upstream of or within, IDA PMID:3522583 | involved in, IEA
- ugpA (sn-glycerol 3-phosphate ABC transporter membrane subunit UgpA): acts upstream of or within, IDA PMID:2842304; IMP PMID:6281238 | involved in, IDA PMID:23013274
- ugpC (sn-glycerol 3-phosphate ABC transporter ATP binding subunit): acts upstream of or within, IDA PMID:2842304 | involved in, IDA PMID:23013274; IBA
- ugpE (sn-glycerol 3-phosphate ABC transporter membrane subunit UgpE): acts upstream of or within, IDA PMID:8282692 | involved in, IDA PMID:23013274

Complexes and other annotated entities (1):
- sn-glycerol-3-phosphate ABC transporter complex: involved in, IDA PMID:23013274

GO term: glycerol-3-phosphate transmembrane transport
The process in which glycerol-3-phosphate is transported across a membrane. Glycerol-3-phosphate is a phosphoric monoester of glycerol.
Identifier: GO:0015794
Parent terms: is a organophosphate ester transport; is a transmembrane transport; is a carbohydrate derivative transport
